# Kinome_2556

Organism: Homo sapiens
Source: DSigDB
Evidence: kinase inhibitor profiling, Roche panel

Targets (3):
- LRRK2 (leucine rich repeat kinase 2): Ki 1.25893 nM
- JAK2 (Janus kinase 2): Ki 12.5893 nM
- RET (ret proto-oncogene): Ki 7.94328 nM
